Gene set: GOBP_CELLULAR_RESPONSE_TO_WATER_STIMULUS
Species: Homo sapiens
Database: MSigDB 2026.2.Hs, GO biological process
Description: cellular response to water stimulus
Exact source: GO:0071462

Members (5):
PLEC, AVPR1A, PIK3CA, SIPA1, PKD2
